# pneumonia

Organism: Danio rerio
Source: Alliance of Genome Resources disease annotations
Evidence codes: IEA electronic annotation

A lung disease that involves lung parenchyma or alveolar inflammation and abnormal alveolar filling with fluid (consolidation and exudation). It results from a variety of causes including infection with bacteria, viruses, fungi or parasites, and chemical or physical injury to the lungs. It is accompanied by fever, chills, cough, and difficulty in breathing.

Associated genes (81):
- ace (angiotensin I converting enzyme (peptidyl-dipeptidase A) 1): implicated via orthology, IEA based on ACE (Hsa)
- adrb2a (adrenoceptor beta 2, surface a): implicated via orthology, IEA based on Adrb2 (Rno)
- adrb2b (adrenoceptor beta 2, surface b): implicated via orthology, IEA based on Adrb2 (Rno)
- apcs (amyloid P component, serum): marker via orthology, IEA based on CRP (Hsa)
- c3a.1 (complement C3a, tandem duplicate 1): implicated via orthology, IEA based on C3 (Rno)
- c3a.2 (complement C3a, tandem duplicate 2): implicated via orthology, IEA based on C3 (Rno)
- c3a.4 (complement C3a, tandem duplicate 4): implicated via orthology, IEA based on C3 (Rno)
- c5 (complement C5): implicated via orthology, IEA based on C5 (Hsa)
- calca (calcitonin related polypeptide alpha): marker via orthology, IEA based on CALCA (Hsa)
- ccl35.2 (chemokine (C-C motif) ligand 35, duplicate 2): implicated via orthology, IEA based on Ccl11 (Rno) | marker via orthology, IEA based on Ccl11 (Rno), Ccl2 (Rno)
- ccl38.1 (chemokine (C-C motif) ligand 38, duplicate 1): implicated via orthology, IEA based on Ccl11 (Rno) | marker via orthology, IEA based on CCL7 (Hsa), Ccl11 (Rno), Ccl2 (Rno)
- ccl38.6 (chemokine (C-C motif) ligand 38, duplicate 6): marker via orthology, IEA based on CCL7 (Hsa), Ccl11 (Rno), Ccl2 (Rno) | implicated via orthology, IEA based on Ccl11 (Rno)
- ccr7 (C-C motif chemokine receptor 7): marker via orthology, IEA based on CCR7 (Hsa)
- crp3 (C-reactive protein 3): marker via orthology, IEA based on CRP (Hsa)
- crp4 (C-reactive protein 4): marker via orthology, IEA based on CRP (Hsa)
- crp5 (c-reactive protein, pentraxin-related 5): marker via orthology, IEA based on CRP (Hsa)
- crp6 (C-reactive protein 6): marker via orthology, IEA based on CRP (Hsa)
- crp7 (C-reactive protein 7): marker via orthology, IEA based on CRP (Hsa)
- cyp1a (cytochrome P450, family 1, subfamily A): implicated via orthology, IEA based on CYP1A1 (Hsa)
- cyp2y3 (cytochrome P450, family 2, subfamily Y, polypeptide 3): implicated via orthology, IEA based on CYP2E1 (Hsa)
- edn1 (endothelin 1): marker via orthology, IEA based on EDN1 (Hsa)
- epx (eosinophil peroxidase): marker via orthology, IEA based on Mpo (Rno)
- f3a (coagulation factor III, tissue factor a): marker via orthology, IEA based on F3 (Hsa)
- f3b (coagulation factor III, tissue factor b): marker via orthology, IEA based on F3 (Hsa)
- fto (FTO alpha-ketoglutarate dependent dioxygenase): implicated via orthology, IEA based on FTO (Hsa)
- gbgt1l1 (globoside alpha-1,3-N-acetylgalactosaminyltransferase 1, like 1): implicated via orthology, IEA based on ABO (Hsa)
- gbgt1l9 (globoside alpha-1,3-N-acetylgalactosaminyltransferase 1, like 9): implicated via orthology, IEA based on ABO (Hsa)
- gc (GC vitamin D binding protein): marker via orthology, IEA based on GC (Hsa)
- grp (gastrin-releasing peptide): marker via orthology, IEA based on GRP (Hsa)
- hbba2 (hemoglobin, beta adult 2): implicated via orthology, IEA based on HBB (Hsa)
- hbl1 (hexose-binding lectin 1): marker via orthology, IEA based on MBL2 (Hsa)
- hbl2 (hexose-binding lectin 2): marker via orthology, IEA based on MBL2 (Hsa)
- hbl4 (hexose-binding lectin 4): marker via orthology, IEA based on MBL2 (Hsa)
- hmox1a (heme oxygenase 1a): implicated via orthology, IEA based on HMOX1 (Hsa)
- hmox1b (heme oxygenase 1b): implicated via orthology, IEA based on HMOX1 (Hsa)
- icam3 (intercellular adhesion molecule 3): marker via orthology, IEA based on Icam1 (Rno)
- ikbkb (inhibitor of nuclear factor kappa B kinase subunit beta): implicated via orthology, IEA based on Ikbkb (Rno)
- il10 (interleukin 10): marker via orthology, IEA based on IL10 (Hsa)
- il13 (interleukin 13): marker via orthology, IEA based on IL13 (Hsa)
- il13ra2 (interleukin 13 receptor subunit alpha 2): marker via orthology, IEA based on IL13RA2 (Hsa)
- il1b (interleukin 1, beta): marker via orthology, IEA based on IL1B (Hsa), Il1b (Rno)
- il1fma (interleukin-1 family member A): implicated via orthology, IEA based on IL1RN (Hsa) | marker via orthology, IEA based on Il1rn (Rno)
- il6 (interleukin 6 (interferon, beta 2)): marker via orthology, IEA based on IL6 (Hsa)
- irf5 (interferon regulatory factor 5): marker via orthology, IEA based on IRF5 (Hsa)
- itga4 (integrin subunit alpha 4): implicated via orthology, IEA based on Itga4 (Rno)
- lectin (lectin): implicated via orthology, IEA based on Reg3b (Rno)
- mbl2 (mannose binding lectin 2): marker via orthology, IEA based on MBL2 (Hsa), SFTPD (Hsa) | implicated via orthology, IEA based on SFTPD (Hsa)
- mif (macrophage migration inhibitory factor): implicated via orthology, IEA based on MIF (Hsa)
- mpx (myeloid-specific peroxidase): marker via orthology, IEA based on Mpo (Rno)
- muc2.1 (mucin 2.1): implicated via orthology, IEA based on Muc2 (Rno)
- nfkbiaa (nuclear factor of kappa light polypeptide gene enhancer in B-cells inhibitor, alpha a): implicated via orthology, IEA based on NFKBIA (Hsa)
- nfkbiab (nuclear factor of kappa light polypeptide gene enhancer in B-cells inhibitor, alpha b): implicated via orthology, IEA based on NFKBIA (Hsa)
- nos2a (nitric oxide synthase 2a, inducible): marker via orthology, IEA based on Nos2 (Rno)
- nos2b (nitric oxide synthase 2b, inducible): marker via orthology, IEA based on Nos2 (Rno)
- serpine1 (serpin peptidase inhibitor, clade E (nexin, plasminogen activator inhibitor type 1), member 1): implicated via orthology, IEA based on SERPINE1 (Hsa) | marker via orthology, IEA based on SERPINE1 (Hsa)
- sftpba (surfactant protein Ba): implicated via orthology, IEA based on SFTPB (Hsa)
- sftpbb (surfactant protein Bb): implicated via orthology, IEA based on SFTPB (Hsa)
- si:ch211-125e6.11 (si:ch211-125e6.11): implicated via orthology, IEA based on Reg3b (Rno)
- si:ch211-125e6.12 (si:ch211-125e6.12): implicated via orthology, IEA based on Reg3b (Rno)
- si:ch211-125e6.13 (si:ch211-125e6.13): implicated via orthology, IEA based on Reg3b (Rno)
- si:ch211-125e6.14 (si:ch211-125e6.14): implicated via orthology, IEA based on Reg3b (Rno)
- si:ch211-125e6.5 (si:ch211-125e6.5): implicated via orthology, IEA based on Reg3b (Rno)
- si:ch73-208g10.1 (si:ch73-208g10.1): marker via orthology, IEA based on Icam1 (Rno)
- si:dkey-241l7.2 (si:dkey-241l7.2): implicated via orthology, IEA based on Reg3b (Rno)
- si:dkey-241l7.3 (si:dkey-241l7.3): implicated via orthology, IEA based on Reg3b (Rno)
- si:dkey-241l7.4 (si:dkey-241l7.4): implicated via orthology, IEA based on Reg3b (Rno)
- si:dkey-241l7.5 (si:dkey-241l7.5): implicated via orthology, IEA based on Reg3b (Rno)
- si:dkey-241l7.6 (si:dkey-241l7.6): implicated via orthology, IEA based on Reg3b (Rno)
- si:zfos-411a11.2 (si:zfos-411a11.2): implicated via orthology, IEA based on CYP2E1 (Hsa)
- slc11a2 (solute carrier family 11 member 2): implicated via orthology, IEA based on Slc11a2 (Rno)
- sod3a (superoxide dismutase 3, extracellular a): implicated via orthology, IEA based on SOD3 (Hsa)
- sod3b (superoxide dismutase 3, extracellular b): implicated via orthology, IEA based on SOD3 (Hsa)
- tgfb1a (transforming growth factor, beta 1a): marker via orthology, IEA based on TGFB1 (Hsa)
- tgfb1b (transforming growth factor, beta 1b): marker via orthology, IEA based on TGFB1 (Hsa)
- tmem18 (transmembrane protein 18): implicated via orthology, IEA based on TMEM18 (Hsa)
- tnca (tenascin Ca): marker via orthology, IEA based on TNC (Hsa)
- tncb (tenascin Cb): marker via orthology, IEA based on TNC (Hsa)
- tnfrsf1b (tumor necrosis factor receptor superfamily, member 1B): implicated via orthology, IEA based on TNFRSF1B (Hsa)
- vdra (vitamin D receptor a): implicated via orthology, IEA based on VDR (Hsa)
- vdrb (vitamin D receptor b): implicated via orthology, IEA based on VDR (Hsa)
- zgc:172053 (zgc:172053): implicated via orthology, IEA based on Reg3b (Rno)

Further genes annotated to more specific terms (44):
- azin1a (antizyme inhibitor 1a)
- csf3a (colony stimulating factor 3 (granulocyte) a)
- mhc2dbb (major histocompatibility complex class II DBB gene)
- ctss2.2 (cathepsin S, ortholog 2, tandem duplicate 2)
- tlr5b (toll-like receptor 5b)
- mhc2d8.45b1 (major histocompatibility complex class II d8.45b1)
- ada (adenosine deaminase)
- keap1a (kelch like ECH associated protein 1a)
- tlr5a (toll-like receptor 5a)
- mmp9 (matrix metallopeptidase 9)
- ccl35.1 (chemokine (C-C motif) ligand 35, duplicate 1)
- cat (catalase)
- vcam1b (vascular cell adhesion molecule 1b)
- ctss2.1 (cathepsin S, ortholog2, tandem duplicate 1)
- tnfb (tumor necrosis factor b (TNF superfamily, member 2))
- ctss1 (cathepsin S, ortholog 1)
- itgb3b (integrin subunit beta 3b)
- tlr9 (toll-like receptor 9)
- ctssl (cathepsin S, like)
- mhc2dcb (major histocompatibility complex class II DCB gene)
- mtor (mechanistic target of rapamycin kinase)
- azin1b (antizyme inhibitor 1b)
- selp (selectin P)
- galca (galactosylceramidase a)
- il1rl1 (interleukin 1 receptor-like 1)
- pecam1b (platelet and endothelial cell adhesion molecule 1b)
- mhc2dgb (major histocompatibility complex class II DGB gene)
- galcb (galactosylceramidase b)
- itgb3a (integrin subunit beta 3a)
- csf3b (colony stimulating factor 3 (granulocyte) b)
- il17a/f1 (interleukin 17a/f1)
- tlr1 (toll-like receptor 1)
- sele (selectin E)
- tnfrsf1a (tumor necrosis factor receptor superfamily, member 1a)
- c3b.1 (complement C3b, tandem duplicate 1)
- mhc2dab (major histocompatibility complex class II DAB gene)
- si:ch211-226m16.2 (si:ch211-226m16.2)
- keap1b (kelch like ECH associated protein 1b)
- hp (haptoglobin)
- c3a.3 (complement C3a, tandem duplicate 3)
- il17a/f3 (interleukin 17a/f3)
- c3a.6 (complement C3a, tandem duplicate 6)
- c3b.2 (complement C3b, tandem duplicate 2)
- tnfa (tumor necrosis factor a (TNF superfamily, member 2))

Identifier: DOID:552
Synonyms: acute pneumonia; Experimental Lung Inflammation; experimental lung inflammations; Lobar Pneumonia; Lobar Pneumonias; Lung Inflammation
Parent terms: is a lung disease; is a Inflammation; is a Respiratory Tract Infections
Child terms with annotated genes: viral pneumonia (4); pneumocystosis (14); bronchopneumonia (6); idiopathic interstitial pneumonia (11); toxic pneumonitis (10); bacterial pneumonia (45)
